Renal Carnitine Transport Defect
Homo sapiens, Harmonizome dataset DisGeNET Gene-Disease Associations

Link: https://www.disgenet.org/browser/0/1/0/C0342788
Set type: disease
Association: gene-disease associations curated from genetic association studies
Measurement: genetic association by data aggregation from genome-wide association and other genetic association studies

Genes (56):
- LFNG (LFNG O-fucosylpeptide 3-beta-N-acetylglucosaminyltransferase)
- CNR1 (cannabinoid receptor 1)
- APOB (apolipoprotein B)
- ETFA (electron transfer flavoprotein subunit alpha)
- PNPLA2 (patatin like domain 2, triacylglycerol lipase)
- ZFYVE9 (zinc finger FYVE-type containing 9)
- GZMM (granzyme M)
- SERPINE1 (serpin family E member 1)
- ACADM (acyl-CoA dehydrogenase medium chain)
- FAAH (fatty acid amide hydrolase)
- DBH (dopamine beta-hydroxylase)
- CPT1A (carnitine palmitoyltransferase 1A)
- RIPPLY2 (ripply transcriptional repressor 2)
- TGFB1 (transforming growth factor beta 1)
- ETFB (electron transfer flavoprotein subunit beta)
- DLL3 (delta like canonical Notch ligand 3)
- INSIG1 (insulin induced gene 1)
- SLC22A4 (solute carrier family 22 member 4)
- WASF1 (WASP family member 1)
- HMGCR (3-hydroxy-3-methylglutaryl-CoA reductase)
- HBB (hemoglobin subunit beta)
- MESP2 (mesoderm posterior bHLH transcription factor 2)
- RYR1 (ryanodine receptor 1)
- WASF2 (WASP family member 2)
- CACNA1C (calcium voltage-gated channel subunit alpha1 C)
- CSF2 (colony stimulating factor 2)
- SCD (stearoyl-CoA desaturase)
- TBX6 (T-box transcription factor 6)
- DMRT2 (doublesex and mab-3 related transcription factor 2)
- UBIAD1 (UbiA prenyltransferase domain containing 1)
- DAGLB (diacylglycerol lipase beta)
- MADD (MAP kinase activating death domain)
- ARG1 (arginase 1)
- ETFDH (electron transfer flavoprotein dehydrogenase)
- CHPT1 (choline phosphotransferase 1)
- KMT2A (lysine methyltransferase 2A)
- LAMC2 (laminin subunit gamma 2)
- ABHD5 (abhydrolase domain containing 5, lysophosphatidic acid acyltransferase)
- CDH23 (cadherin related 23)
- SFTPD (surfactant protein D)
- IMPA1 (inositol monophosphatase 1)
- CD55 (CD55 molecule (Cromer blood group))
- BEAN1 (brain expressed associated with NEDD4 1)
- HES7 (hes family bHLH transcription factor 7)
- PDK4 (pyruvate dehydrogenase kinase 4)
- TK2 (thymidine kinase 2)
- BRAP (BRCA1 associated protein)
- TMLHE (trimethyllysine hydroxylase, epsilon)
- CPT1B (carnitine palmitoyltransferase 1B)
- GPT (glutamic--pyruvic transaminase)
- MBL2 (mannose binding lectin 2)
- SCD5 (stearoyl-CoA desaturase 5)
- CPT2 (carnitine palmitoyltransferase 2)
- SLC22A5 (solute carrier family 22 member 5)
- DAGLA (diacylglycerol lipase alpha)
- SAR1A (secretion associated Ras related GTPase 1A)
